Organism: Candida albicans SC5314
Source: Candida Genome Database phenotype annotations

Genes whose perturbation gives this phenotype (1):
- CAP1 (DNA-binding transcription factor): null, homozygous diploid, classical genetics PMID:9922230

Phenotype: metal resistance: increased (cadmium)
Parent terms: is a metal resistance: increased
